Gene set: KDM3A
Species: Homo sapiens
Database: Harmonizome dataset Pathway Commons Protein-Protein Interactions
Description: lysine (K)-specific demethylase 3A. This gene encodes a zinc finger protein that contains a jumonji domain and may play a role in hormone-dependent transcriptional activation. Alternative splicing results in multiple transcript variants. [provided by RefSeq, Apr 2009] (NCBI Entrez Gene Database, 55818)
Link: http://www.ncbi.nlm.nih.gov/gene/55818
Set type: interacting protein
Association: protein-protein associations from low-throughput or high-throughput protein-protein interaction data
Measurement: association by data aggregation

Genes (49):
- ANKRD26 (ankyrin repeat domain 26)
- AR (androgen receptor)
- BMI1 (BMI1 proto-oncogene, polycomb ring finger)
- CBX2 (chromobox 2)
- CBX4 (chromobox 4)
- CCDC158 (coiled-coil domain containing 158)
- CENPE (centromere protein E)
- CSNK2A1 (casein kinase 2 alpha 1)
- CSNK2A2 (casein kinase 2 alpha 2)
- CSNK2B (casein kinase 2 beta)
- CUL2 (cullin 2)
- DCAF6 (DDB1 and CUL4 associated factor 6)
- DIS3L2 (DIS3 like 3'-5' exoribonuclease 2)
- ELOC (elongin C)
- ETV2 (ETS variant transcription factor 2)
- FEM1A (fem-1 homolog A)
- FEM1C (fem-1 homolog C)
- GMPS (guanosine monophosphate synthase)
- GTF2I (general transcription factor IIi)
- H2AC4 (H2A clustered histone 4)
- H2BC7 (H2B clustered histone 7)
- H3C15 (H3 clustered histone 15)
- H3C2 (H3 clustered histone 2)
- H4C6 (H4 clustered histone 6)
- HIF1A (hypoxia inducible factor 1 subunit alpha)
- MRTFA (myocardin related transcription factor A)
- MRTFB (myocardin related transcription factor B)
- MYCBP2 (MYC binding protein 2)
- MYOCD (myocardin)
- NPM1 (nucleophosmin 1)
- NRF1 (nuclear respiratory factor 1)
- PARP1 (poly(ADP-ribose) polymerase 1)
- PARP12 (poly(ADP-ribose) polymerase family member 12)
- PDCD5 (programmed cell death 5)
- PHC2 (polyhomeotic homolog 2)
- PSME3 (proteasome activator subunit 3)
- RIPK2 (receptor interacting serine/threonine kinase 2)
- RNF2 (ring finger protein 2)
- RNF213 (ring finger protein 213)
- TCEAL1 (transcription elongation factor A like 1)
- TCEAL2 (transcription elongation factor A like 2)
- TCEAL4 (transcription elongation factor A like 4)
- TIPIN (TIMELESS interacting protein)
- TRANK1 (tetratricopeptide repeat and ankyrin repeat containing 1)
- UBC (ubiquitin C)
- UHRF1 (ubiquitin like with PHD and ring finger domains 1)
- USP11 (ubiquitin specific peptidase 11)
- USP7 (ubiquitin specific peptidase 7)
- ZKSCAN7 (zinc finger with KRAB and SCAN domains 7)
